# intracellular iron ion homeostasis

Organism: Mus musculus
Source: Gene Ontology annotations
Aspect: biological process
Evidence codes: IBA biological aspect of ancestor; IDA direct assay; IEA electronic annotation; IGI genetic interaction; IMP mutant phenotype; ISO sequence orthology; ISS sequence or structural similarity; TAS traceable author statement

A homeostatic process involved in the maintenance of a steady state level of iron ions within a cell.

Genes annotated directly (47):
- Mon1a (MON1 homolog A, secretory traffciking associated): acts upstream of or within, IMP (occurs in macrophage) PMID:17632513
- Frrs1 (ferric-chelate reductase 1): involved in, IDA PMID:14499595; IBA
- Fbxl5 (F-box and leucine-rich repeat protein 5): involved in, IEA; ISS; ISO
- Tmprss6 (transmembrane serine protease 6): involved in, IMP (occurs in liver) PMID:25860887
- Acvr2b (activin receptor IIB): acts upstream of or within, ISO | involved in, IEA; ISO
- Alas2 (aminolevulinic acid synthase 2, erythroid): acts upstream of or within, IMP PMID:10562540
- Tfrc (transferrin receptor): acts upstream of or within, IMP PMID:10192390
- Sod1 (superoxide dismutase 1, soluble): acts upstream of or within, IMP (occurs in liver) PMID:16377630
- Smad9 (SMAD family member 9): acts upstream of or within, ISO | involved in, ISO
- Smad4 (SMAD family member 4): involved in, IMP (part of cellular response to BMP stimulus) PMID:16330325
- Aco1 (aconitase 1): acts upstream of or within, IGI with Ireb2 (occurs in cerebellum) PMID:14726953; IGI with Ireb2 (occurs in spleen) PMID:14726953; IMP (occurs in liver) PMID:14726953; IMP (occurs in brown fat) PMID:14726953 | involved in, IBA; ISO; IEA
- Egln1 (egl-9 family hypoxia-inducible factor 1): involved in, IMP (occurs in lysosome; occurs in dopaminergic neuron; occurs in striatum) PMID:26818499
- Bola2 (bolA family member 2): involved in, IEA; IBA
- Ndfip1 (Nedd4 family interacting protein 1): involved in, ISO
- Erfe (erythroferrone): acts upstream of or within, ISO | involved in, IMP PMID:24880340
- Slc11a1 (solute carrier family 11 (proton-coupled divalent metal ion transporters), member 1): acts upstream of or within, IMP PMID:11903051; IMP PMID:18456389; IMP PMID:19321419 | involved in, IBA; IEA; ISO
- Smad1 (SMAD family member 1): acts upstream of or within, ISO | involved in, IEA; ISO
- Scara5 (scavenger receptor class A, member 5): involved in, IDA PMID:19154717; IBA; IEA
- Slco2b1 (solute carrier organic anion transporter family, member 2b1): acts upstream of or within, IMP PMID:35714613
- Mecr (mitochondrial trans-2-enoyl-CoA reductase): acts upstream of, ISS; ISO
- Glrx3 (glutaredoxin 3): involved in, IBA; ISO
- Gdf2 (growth differentiation factor 2): involved in, TAS PMID:20406889; IEA
- Ttc7 (tetratricopeptide repeat domain 7): acts upstream of or within, IMP PMID:15155459
- Bmpr1a (bone morphogenetic protein receptor, type 1A): acts upstream of or within, ISO
- Cisd1 (CDGSH iron sulfur domain 1): involved in, IBA
- Neo1 (neogenin): acts upstream of or within, IMP (occurs in liver) PMID:20065295
- Fxn (frataxin): acts upstream of or within, IMP (occurs in cardiac muscle cell; occurs in cardiac muscle tissue) PMID:9405681 | involved in, IEA; ISO
- Picalm (phosphatidylinositol binding clathrin assembly protein): involved in, ISO
- Hif1a (hypoxia inducible factor 1, alpha subunit): acts upstream of or within, IMP PMID:16787915
- Bmp6 (bone morphogenetic protein 6): acts upstream of or within, IMP (occurs in retina) PMID:21703414 | involved in, IMP (occurs in hepatocyte; occurs in pancreatic acinar cell; occurs in heart; occurs in renal convoluted tubule) PMID:19252488; IEA; ISO
- Myc (Myc proto-oncogene, bHLH transcription factor): involved in, ISS; ISO
- Cyb561a3 (cytochrome b561 family, member A3): involved in, IDA PMID:16911521; IBA
- Sco1 (SCO1 cytochrome c oxidase assembly protein): acts upstream of or within, IMP PMID:36301669
- Tfr2 (transferrin receptor 2): acts upstream of or within, TAS PMID:10681454 | involved in, IEA; ISO
- Abcb7 (ATP-binding cassette, sub-family B member 7): acts upstream of or within, IMP PMID:16424901 | involved in, IMP PMID:30765471; ISS; IBA; ISO; 1 more
- Hjv (hemojuvelin BMP co-receptor): involved in, IMP (occurs in hepatocyte; occurs in liver; occurs in spleen) PMID:25860887
- Ireb2 (iron responsive element binding protein 2): acts upstream of or within, IDA PMID:11175792; IGI with Aco1 (occurs in cerebellum) PMID:14726953; IGI with Aco1 (occurs in spleen) PMID:14726953; IMP (occurs in liver) PMID:14726953; 5 more | involved in, IBA; ISO; IEA
- Cybrd1 (cytochrome b reductase 1): involved in, IBA; IEA; ISO
- Cyb561 (cytochrome b-561): involved in, IDA PMID:14499595; IBA
- Hamp (hepcidin antimicrobial peptide): involved in, IDA PMID:11447267; IEA; IBA; ISO
- Iscu (iron-sulfur cluster assembly enzyme): involved in, ISS; IBA; IEA; ISO
- Ncoa4 (nuclear receptor coactivator 4): acts upstream of or within, IMP PMID:25327288 | involved in, IEA
- Bdh2 (3-hydroxybutyrate dehydrogenase, type 2): involved in, IMP PMID:20550936
- Hamp2 (hepcidin antimicrobial peptide 2): involved in, IEA; IBA; ISO
- Ftmt (ferritin mitochondrial): acts upstream of or within, TAS PMID:11323407 | involved in, IEA; ISS; ISO
- Smad5 (SMAD family member 5): acts upstream of or within, ISO | involved in, IEA; ISO
- Slc11a2 (solute carrier family 11 (proton-coupled divalent metal ion transporters), member 2): involved in, IBA

Genes annotated directly: involved in, ISS; IEA; ISO (9):
Atp6v1g1 Atp6ap1 Atp6v1a Hephl1 Atp6v0a2 Vma12 Atp6v0d1 Vma22 Cp

Genes annotated directly: involved in, IEA (10):
- Ftdc1 (ferritin domain containing 1)
- Ftdc2 (ferritin domain containing 2)
- Fth1 (ferritin heavy polypeptide 1)
- Fthl17a (ferritin, heavy polypeptide-like 17, member A)
- Fthl17b (ferritin, heavy polypeptide-like 17, member B)
- Fthl17c (ferritin, heavy polypeptide-like 17, member C)
- Fthl17e (ferritin, heavy polypeptide-like 17, member E)
- Fthl17f (ferritin, heavy polypeptide-like 17, member F)
- Ftl1 (ferritin light polypeptide 1)
- Hpx (hemopexin)

Genes annotated directly: involved in, IEA; ISO (8):
Hfe, Nubp1, Bmp2, Atp13a2, Trf, Hmox1, B2m, Slc40a1

Shown not to apply (1):
- Meltf (melanotransferrin): acts upstream of or within, IMP PMID:16291590

Further genes annotated to more specific terms (6):
- Steap3 (STEAP family member 3)
- Slc39a8 (solute carrier family 39 (metal ion transporter), member 8)
- Hmox2 (heme oxygenase 2)
- Steap4 (STEAP family member 4)
- Steap2 (six transmembrane epithelial antigen of prostate 2)
- Slc39a14 (solute carrier family 39 (zinc transporter), member 14)

Identifier: GO:0006879
Synonyms: cellular iron ion homeostasis
Parent terms: is a intracellular monoatomic cation homeostasis; is a inorganic ion homeostasis
Child terms with annotated genes: cellular response to iron ion starvation (2); iron import into cell (9)
